Penetrating Wounds
Homo sapiens, Rat Genome Database disease ontology annotations

Wounds caused by objects penetrating the skin.

Identifier: DOID:9000656
Synonyms: Penetrating Wound
Parent terms: is a Wounds and Injuries
Child terms with annotated genes: Penetrating Head Injuries (5); Penetrating Eye Injuries (3)
Evidence codes: EXP inferred from experiment; IDA direct assay; ISO sequence orthology

Genes annotated directly (16):
- C3 (complement C3): treatment, IDA PMID:22007700
- CD36 (CD36 molecule (CD36 blood group)): ISO PMID:21803601
- CD40LG (CD40 ligand): treatment, ISO PMID:25153915
- CXCL12 (C-X-C motif chemokine ligand 12): ISO PMID:17950070
- EPO (erythropoietin): treatment, IDA PMID:21326299
- FGF10 (fibroblast growth factor 10): treatment, IDA PMID:10417753
- HGF (hepatocyte growth factor): EXP from CTD PMID:12890377
- ICAM1 (intercellular adhesion molecule 1): ISO PMID:20638379
- IL10 (interleukin 10): ISO PMID:26101070
- MMP3 (matrix metallopeptidase 3): ISO PMID:21649785
- PECAM1 (platelet and endothelial cell adhesion molecule 1): IDA PMID:22092840; ISO PMID:22615899
- PGF (placental growth factor): ISO PMID:17194893
- SERPINE1 (serpin family E member 1): ISO PMID:25794881
- SLPI (secretory leukocyte peptidase inhibitor): ISO PMID:22020578
- TNF (tumor necrosis factor): ISO PMID:26101070
- XDH (xanthine dehydrogenase): treatment, ISO PMID:8121173

Further genes annotated to more specific terms (8):
- ENTPD1 (ectonucleoside triphosphate diphosphohydrolase 1)
- FGF2 (fibroblast growth factor 2)
- FGFR1 (fibroblast growth factor receptor 1)
- GFAP (glial fibrillary acidic protein)
- NEO1 (neogenin 1)
- PDGFB (platelet derived growth factor subunit B)
- RGMA (repulsive guidance molecule BMP co-receptor a)
- VIM (vimentin)
